# ACTC1

Organism: Homo sapiens
Source: miEAA, NPInter mature

microRNAs (46):
hsa-miR-765, hsa-miR-30c-1-3p, hsa-miR-495-3p, hsa-miR-32-3p, hsa-miR-30a-3p, hsa-miR-142-3p, hsa-miR-6835-3p, hsa-miR-548c-3p, hsa-miR-92a-1-5p, hsa-miR-369-3p, hsa-miR-3163, hsa-miR-559, hsa-miR-29b-1-5p, hsa-miR-378a-3p, hsa-miR-340-3p, hsa-miR-548d-3p, hsa-miR-367-3p, hsa-miR-9-3p, hsa-miR-3188, hsa-miR-16-2-3p, hsa-miR-548i, hsa-miR-548a-5p, hsa-miR-30d-3p, hsa-miR-4306, hsa-miR-5590-3p,
hsa-miR-548b-3p, hsa-miR-7-1-3p, hsa-miR-548h-5p, hsa-miR-330-3p, hsa-miR-185-3p, hsa-miR-876-3p, hsa-miR-199b-3p, hsa-miR-5688, hsa-miR-30e-3p, hsa-miR-7-2-3p, hsa-miR-363-3p, hsa-miR-92b-3p, hsa-miR-548g-3p, hsa-miR-3119, hsa-miR-25-3p, hsa-miR-548j-5p, hsa-miR-299-3p, hsa-miR-195-3p, hsa-miR-370-3p, hsa-miR-548w, hsa-miR-30b-3p
